GOBP_CELLULAR_RESPONSE_TO_PH
Mus musculus, MSigDB 2026.2.Mm, GO biological process

cellular response to pH

Exact source: GO:0071467

Members (33):
- Asic1 (acid-sensing ion channel 1)
- Asic2 (acid-sensing ion channel 2)
- Chp1 (calcineurin-like EF hand protein 1)
- Gh (growth hormone)
- Gja1 (gap junction protein, alpha 1)
- Gna11 (guanine nucleotide binding protein, alpha 11)
- Gnaq (guanine nucleotide binding protein, alpha q polypeptide)
- Gnas (GNAS complex locus)
- Gpld1 (glycosylphosphatidylinositol specific phospholipase D1)
- Gpr4 (G protein-coupled receptor 4)
- Gpr65 (G-protein coupled receptor 65)
- Gpr68 (G protein-coupled receptor 68)
- Hvcn1 (hydrogen voltage-gated channel 1)
- Hyal1 (hyaluronoglucosaminidase 1)
- Icmt (isoprenylcysteine carboxyl methyltransferase)
- Insrr (insulin receptor-related receptor)
- Kcne1 (potassium voltage-gated channel, Isk-related subfamily, member 1)
- Kcnk1 (potassium channel, subfamily K, member 1)
- Kcnk18 (potassium channel, subfamily K, member 18)
- Kcnk3 (potassium channel, subfamily K, member 3)
- Kcnk4 (potassium channel, subfamily K, member 4)
- Kcnk9 (potassium channel, subfamily K, member 9)
- Mcoln1 (mucolipin 1)
- Pcmt1 (protein-L-isoaspartate (D-aspartate) O-methyltransferase 1)
- Pkd1l3 (polycystic kidney disease 1 like 3)
- Pkd2l1 (polycystic kidney disease 2-like 1)
- Rab11b (RAB11B, member RAS oncogene family)
- Rab11fip5 (RAB11 family interacting protein 5 (class I))
- Scnn1a (sodium channel, nonvoltage-gated 1 alpha)
- Scnn1b (sodium channel, nonvoltage-gated 1 beta)
- Scnn1g (sodium channel, nonvoltage-gated 1 gamma)
- Slc9a1 (solute carrier family 9 (sodium/hydrogen exchanger), member 1)
- Trpv1 (transient receptor potential cation channel, subfamily V, member 1)
